Gene list: PMC9661444-mmc2.xlsx-down METTL3 OE Vs Control-Unnamed 4
Species: Homo sapiens
Database: Enrichr library Rummagene signatures
Study: PMC9661444
Set type: gene sets mined from supplementary tables of open-access papers
Resource: https://rummagene.com/

Labelled down (377):
ABHD3, ABI2, ADAMTS9, ADNP, AFTPH, AGPAT3, ANKRD40, APOBEC3B, APOBEC3D, APOBEC3F, APOBEC3G, APOBEC3H, ASB8, ATG12, ATN1, ATP11C, AXL, B4GALT5, BBOF1, BCL7A, BMAL2, BRCA1, CACUL1, CAMKK1, CARMIL2,
CBX5, CC2D1A, CC2D1B, CCDC122, CCDC15, CCDC198, CCDC43, CCPG1, CCR10, CDAN1, CDC14B, CDC14C, CENPC, CENPL, CEP104, CEP128, CEP350, CEP70, CEP78, CERK, CGAS, CGN, CHD9, CHID1, CHRAC1,
CHTOP, CIC, CNN2, COG7, COG8, COMMD2, COPA, COQ10B, CORO2A, COX15, COX20, CPQ, CROCC, CSF2, CSNK1A1, CSNK1E, CSNK2A2, CUL3, CWC22, CWF19L1, DBR1, DBT, DDX52, DEGS1, DENND6A,
DESI1, DHTKD1, DHX32, DHX33, DIAPH1, DNAJC14, EBP, EHBP1, EIF2AK2, EIF2S1, EIF3I, EMC1, ENSA, ENTPD4, ERCC1, ESCO2, ETFDH, F11R, FAM161B, FAM174A, FAM184A, FAM234B, FAM47E, FAM47E-STBD1, FCF1,
FGFR1, FITM2, FLAD1, FOXRED2, FRMD8, FRMD8P1, FTH1, FTO, FZD2, GAB2, GAB4, GARRE1, GBA1, GCLM, GIPC1, GJC1, GNS, GSR, GTF2H3, GTSE1, HAX1, HCAR1, HCN2, HDX, HEATR3,
HIVEP3, HSCB, HSD17B7, HYOU1, ICOSLG, IFT27, IL17RA, INO80C, INTS12, IRGQ, ITCH, ITM2C, ITPRIPL2, JOSD1, KANSL3, KCTD7, KDSR, KGD4, KHDC4, KIF14, KIF18B, KIF1B, KIFC1, KNL1, KPNA4,
LAMP3, LARP4, LARP7, LIMA1, LIN7C, LITAF, LNPEP, LRRC57, LRRC8B, LRRC8E, MAFF, MAPK14, MAPK1IP1L, MCPH1, MDFIC, MED13, MED18, MED6, MESD, METTL15, METTL15P1, METTL2A, METTL2B, MGAT5, MLH3,
MRPS16, MRPS27, MSH6, MTA2, MTCL2, MTDH, MTHFR, MUTYH, N4BP2L2, NAA40, NAAA, NADK2, NCAPD2, NEK1, NELFA, NFIB, NFYA, NOL9, NOM1, NONO, NPLOC4, NRARP, NUP155, NUP54, NUP62,
OPA3, OSBPL10, OSBPL1A, OTULINL, PAICS, PAPLN, PAX6, PCYOX1, PDE12, PDLIM5, PDP2, PDPR, PECR, PEX26, PGPEP1, PHLPP2, PIERCE2, PIGM, PIK3R1, PINX1, PIP4K2A, PITPNM1, PKMYT1, PLEC, PLEKHO2,
PLXND1, PNPLA8, POLH, POLL, PPID, PPP1R12A, PPP1R3B, PPP2CA, PRDM2, PRDM4, PRKACA, PRR11, PSMC2, PSMD12, PTP4A2, PTPRF, PXMP4, R3HCC1L, RAB11FIP1, RAB15, RAB3B, RAB3GAP2, RABGEF1, RASSF4, RBM12B,
RBSN, RECQL, REL, RETREG2, RETREG3, RFC1, RFFL, RIMBP3, RIMBP3B, RIMBP3C, RLF, RLIM, RNF141, RNF168, ROCK2, RPAP2, RPL23, RPL7A, RSU1, SEL1L, SFXN3, SHF, SHISA2, SHOX2, SLC25A16,
SLC25A37, SLC30A7, SLC35E1, SLC35E2A, SLC35E2B, SLC48A1, SLC67A2, SLC8B1, SLIRP, SLX4, SMARCE1, SMIM14, SNTB2, SNX27, SOD2, SPATS2, SPECC1L, SPTLC2, SRGAP1, SSBP4, SSR1, ST3GAL1, STIM2, STK32C, STK35,
STX16, SYNPO, SYNRG, SYT11, TACC1, TAF1, TAF1L, TAF5L, TANGO2, TCAF1, TDRP, TIMMDC1, TLCD5, TLK2, TM2D2, TM4SF19, TMED10, TMED4, TMEM120B, TMEM170A, TMEM40, TMEM41B, TMEM44, TMTC3, TOP3A,
TPI1, TPM4, TPRG1L, TPTEP2-CSNK1E, TRIM14, TRIM16, TRIM16L, TRMT10B, TSEN54, TTC7B, TTPAL, TUBB, TUT4, TXNDC15, UBA1, UBXN7, USF3, USP43, USP7, USP8, VKORC1L1, WDR12, WDR43, WDR53, WFS1,
WSB1, XRRA1, YIPF4, YLPM1, ZEB1, ZFAND6, ZFP1, ZFP30, ZNF107, ZNF208, ZNF239, ZNF292, ZNF451, ZNF623, ZNF653, ZNF729, ZNF791, ZNF880, ZNF91, ZNF99, ZNG1A, ZNG1B, ZNG1C, ZNG1E, ZNG1F,
ZSCAN22, ZSWIM1
